microRNA set: NONMMUG019866
Species: Mus musculus
Database: miEAA, NPInter mature

microRNAs (6):
mmu-miR-193a-3p mmu-miR-153-3p mmu-miR-342-3p mmu-miR-299a-5p mmu-miR-296-5p mmu-miR-758-3p
